GCNT2
Homo sapiens, miEAA, miRTarBase mature

microRNAs (4):
- hsa-miR-26b-5p
- hsa-miR-98-5p
- hsa-miR-335-5p
- hsa-miR-128-3p
